Endometrial cancer
Homo sapiens, Harmonizome dataset WikiPathways Pathways 2024

A uterine cancer that is located_in tissues lining the uterus. (Human Disease Ontology, DOID_1380)

Link: https://www.wikipathways.org/pathways/WP4155.html
Set type: pathway
Association: protein-pathway associations from curated pathways
Measurement: association by literature curation

Genes (63):
- AKT1 (AKT serine/threonine kinase 1)
- AKT2 (AKT serine/threonine kinase 2)
- AKT3 (AKT serine/threonine kinase 3)
- APC (APC regulator of Wnt signaling pathway)
- APC2 (APC regulator of Wnt signaling pathway 2)
- ARAF (A-Raf proto-oncogene, serine/threonine kinase)
- AXIN1 (axin 1)
- AXIN2 (axin 2)
- BAD (BCL2 associated agonist of cell death)
- BAK1 (BCL2 antagonist/killer 1)
- BAX (BCL2 associated X, apoptosis regulator)
- BRAF (B-Raf proto-oncogene, serine/threonine kinase)
- CASP9 (caspase 9)
- CCND1 (cyclin D1)
- CDH1 (cadherin 1)
- CDKN1A (cyclin dependent kinase inhibitor 1A)
- CTNNA1 (catenin alpha 1)
- CTNNA2 (catenin alpha 2)
- CTNNA3 (catenin alpha 3)
- CTNNB1 (catenin beta 1)
- DDB2 (damage specific DNA binding protein 2)
- EGF (epidermal growth factor)
- EGFR (epidermal growth factor receptor)
- ELK1 (ETS transcription factor ELK1)
- ERBB2 (erb-b2 receptor tyrosine kinase 2)
- FGF1 (fibroblast growth factor 1)
- FGF2 (fibroblast growth factor 2)
- FGFR1 (fibroblast growth factor receptor 1)
- FGFR2 (fibroblast growth factor receptor 2)
- FGFR3 (fibroblast growth factor receptor 3)
- FOS (Fos proto-oncogene, AP-1 transcription factor subunit)
- FOXO3 (forkhead box O3)
- GADD45A (growth arrest and DNA damage inducible alpha)
- GADD45B (growth arrest and DNA damage inducible beta)
- GADD45G (growth arrest and DNA damage inducible gamma)
- GRB2 (growth factor receptor bound protein 2)
- GSK3B (glycogen synthase kinase 3 beta)
- HRAS (HRas proto-oncogene, GTPase)
- ILK (integrin linked kinase)
- KRAS (KRas proto-oncogene, GTPase)
- LEF1 (lymphoid enhancer binding factor 1)
- MAP2K1 (mitogen-activated protein kinase kinase 1)
- MAP2K2 (mitogen-activated protein kinase kinase 2)
- MAPK1 (mitogen-activated protein kinase 1)
- MAPK3 (mitogen-activated protein kinase 3)
- MYC (MYC proto-oncogene, bHLH transcription factor)
- NRAS (NRAS proto-oncogene, GTPase)
- PDPK1 (3-phosphoinositide dependent protein kinase 1)
- PIK3CA (phosphatidylinositol-4,5-bisphosphate 3-kinase catalytic subunit alpha)
- PIK3CB (phosphatidylinositol-4,5-bisphosphate 3-kinase catalytic subunit beta)
- PIK3CD (phosphatidylinositol-4,5-bisphosphate 3-kinase catalytic subunit delta)
- PIK3R1 (phosphoinositide-3-kinase regulatory subunit 1)
- PIK3R2 (phosphoinositide-3-kinase regulatory subunit 2)
- PIK3R3 (phosphoinositide-3-kinase regulatory subunit 3)
- POLK (DNA polymerase kappa)
- PTEN (phosphatase and tensin homolog)
- RAF1 (Raf-1 proto-oncogene, serine/threonine kinase)
- SOS1 (SOS Ras/Rac guanine nucleotide exchange factor 1)
- SOS2 (SOS Ras/Rho guanine nucleotide exchange factor 2)
- TCF7 (transcription factor 7)
- TCF7L1 (transcription factor 7 like 1)
- TCF7L2 (transcription factor 7 like 2)
- TP53 (tumor protein p53)
